# RS-100329

Organism: Homo sapiens
Source: DGIdb

Targets (4):
- ADRA1A (adrenoceptor alpha 1A): inhibitor; GuideToPharmacology
- ADRA1D (adrenoceptor alpha 1D): inhibitor; GuideToPharmacology
- CYP2C9 (cytochrome P450 family 2 subfamily C member 9): DTC
- CYP3A4 (cytochrome P450 family 3 subfamily A member 4): DTC
